Phenotype: decreased IgM level
Species: Mus musculus
Database: Mouse Genome Informatics, Mammalian Phenotype annotations of single-gene genotypes
Description: less than normal immunoglobulin class M level
Identifier: MP:0001806
Synonyms: reduced IgM level
Parent terms: is a decreased immunoglobulin level; is a abnormal IgM level

Genes whose perturbation gives this phenotype (115):
- Rasgrp1 (RAS guanyl releasing protein 1): Rasgrp1<m1Btlr>/Rasgrp1<m1Btlr>
- Tlr7 (toll-like receptor 7): Tlr7<tm1Flv>/Tlr7<tm1Flv> PMID:20811154
- Igh-J (immunoglobulin heavy chain, joining region): Igh-J<tm1Jkbv>/Igh-J<tm1Jkbv> PMID:8460171; Igh-J<tm1.1Lave>/Igh-J<tm1.1Lave> PMID:20018688; Igh-J<tm2.1(4E10)Lave>/Igh-J<tm2.1(4E10)Lave> PMID:23825311; 1 more
- Pik3ap1 (phosphoinositide-3-kinase adaptor protein 1): Pik3ap1<tm1Kuro>/Pik3ap1<tm1Kuro> PMID:11877477; Pik3ap1<m1Btlr>/Pik3ap1<m1Btlr> PMID:22761313
- Cd74 (CD74 antigen (invariant polypeptide of major histocompatibility complex, class II antigen-associated)): Cd74<tm1Eae>/Cd74<tm1Eae> PMID:8810244
- Pttg1 (pituitary tumor-transforming gene 1): Pttg1<tm1Sme>/Pttg1<tm1Sme> PMID:11682618
- Adgrg3 (adhesion G protein-coupled receptor G3): Adgrg3<tm1Zgwg>/Adgrg3<tm1Zgwg> PMID:24113187
- Mir155 (microRNA 155): Mir155<tm1Brd>/Mir155<tm1Brd> PMID:17463290
- Siglec1 (sialic acid binding Ig-like lectin 1, sialoadhesin): Siglec1<tm1Croc>/Siglec1<tm1Croc> PMID:16449664
- Dapp1 (dual adaptor for phosphotyrosine and 3-phosphoinositides 1): Dapp1<tm1Mnz>/Dapp1<tm1Mnz> PMID:14563325
- Mtor (mechanistic target of rapamycin kinase): Mtor<tm1Lgm>/Mtor<tm1Lgm> PMID:21079150
- Lig4 (ligase IV, DNA, ATP-dependent): Lig4<tm2.1Fwa>/Lig4<tm2.1Fwa> PMID:20133615
- Pik3cd (phosphatidylinositol-4,5-bisphosphate 3-kinase catalytic subunit delta): Pik3cd<tm1.1Bvan>/Pik3cd<tm1.1Bvan> PMID:12130661; Pik3cd<tm1Tnr>/Pik3cd<tm1Tnr> PMID:12235209; Pik3cd<m2Btlr>/Pik3cd<m2Btlr>; 1 more
- Ifng (interferon gamma): Ifng<tm1Ts>/Ifng<tm1Ts> PMID:9109438
- Dbnl (drebrin-like): Dbnl<Gt(betageo)11Byg>/Dbnl<Gt(betageo)11Byg> PMID:16055701
- Mbl1 (mannose-binding lectin (protein A) 1): Mbl1<tm1Rala>/Mbl1<tm1Rala> PMID:17404294
- Blnk (B cell linker): Blnk<tm1Pjln>/Blnk<tm1Pjln> PMID:10591180; Blnk<tm1Dkit>/Blnk<tm1Dkit> PMID:16481047; Blnk<m1Btlr>/Blnk<m1Btlr>; 1 more
- Ctss (cathepsin S): Ctss<tm1Hap>/Ctss<tm1Hap> PMID:15661938
- Lyn (Lyn proto-oncogene, Src family tyrosine kinase): Lyn<M2Btlr>/Lyn<M2Btlr>; Lyn<M2Btlr>/Lyn<+>
- Sh3bp2 (SH3-domain binding protein 2): Sh3bp2<tm1Rtpl>/Sh3bp2<tm1Rtpl> PMID:17283041
- Rragc (Ras-related GTP binding C): Rragc<em1Efe>/Rragc<+> PMID:34260908
- Batf (basic leucine zipper transcription factor, ATF-like): Batf<tm1.1Ejt>/Batf<tm1.1Ejt> PMID:20421391
- Card11 (caspase recruitment domain family, member 11): Card11<tm1Litt>/Card11<tm1Litt> PMID:12867038; Card11<tm1Pngr>/Card11<tm1Pngr> PMID:12818158; Card11<unm>/Card11<unm> PMID:12818157; 8 more
- Gimap5 (GTPase, IMAP family member 5): Gimap5<m1Btlr>/Gimap5<m1Btlr> PMID:20190135
- Cd40 (CD40 antigen): Cd40<tm1Arah>/Cd40<tm1Arah> PMID:11418692
- Gm40600 (predicted gene, 40600): Gm40600<em1Cya>/Gm40600<em1Cya> PMID:33987830
- Map4k3 (mitogen-activated protein kinase kinase kinase kinase 3): Map4k3<Gt(RRO270)Byg>/Map4k3<Gt(RRO270)Byg> PMID:21983831
- Il17a (interleukin 17A): Il17a<tm1Cdon>/Il17a<tm1Cdon> PMID:18411338
- Malt1 (MALT1 paracaspase): Malt1<tm1Mak>/Malt1<tm1Mak> PMID:14614861; Malt1<m2Btlr>/Malt1<m2Btlr>; Malt1<m2Btlr>/Malt1<+>; 2 more
- Il2rg (interleukin 2 receptor, gamma chain): Il2rg<tm1Cgn>/Il2rg<tm1Cgn> PMID:7831294; Il2rg<tm1Cgn>/Y PMID:7831294
- Map3k14 (mitogen-activated protein kinase kinase kinase 14): Map3k14<aly>/Map3k14<aly> PMID:10319865
- Atp11c (ATPase, class VI, type 11C): Atp11c<m1Btlr>/Y PMID:21423172
- Lpxn (leupaxin): Lpxn<tm1b(EUCOMM)Hmgu>/Lpxn<tm1b(EUCOMM)Hmgu> PMID:32269569
- Lmbr1l (limb region 1 like): Lmbr1l<m1Btlr>/Lmbr1l<m1Btlr> PMID:31073040; Lmbr1l<em1Btlr>/Lmbr1l<em1Btlr> PMID:31073040
- m1Nish: X/m1Nish PMID:23690476
- Ptpn6 (protein tyrosine phosphatase, non-receptor type 6): Ptpn6<m1Anu>/Ptpn6<m1Anu> PMID:22724066; Ptpn6<M5Btlr>/Ptpn6<M5Btlr>
- Sh2d3c (SH2 domain containing 3C): Sh2d3c<tm1Lex>/Sh2d3c<tm1Lex> PMID:20505138
- Rag2 (recombination activating gene 2): Rag2<tm1Fwa>/Rag2<tm1Fwa> PMID:1547487; Rag2<m1Btlr>/Rag2<m1Btlr>
- Cr2 (complement receptor 2): Cr2<tm1Hmo>/Cr2<tm1Hmo> PMID:8622941; Cr2<tm1Crr>/Cr2<tm1Crr> PMID:10779753; Cr2<tm1Tft>/Cr2<tm1Tft> PMID:12479818; 2 more
- Zeb1 (zinc finger E-box binding homeobox 1): Zeb1<m1Btlr>/Zeb1<m1Btlr> PMID:22761313
- Tnfsf13 (tumor necrosis factor (ligand) superfamily, member 13): Tnfsf13<tm1Geha>/Tnfsf13<tm1Geha> PMID:14988498
- Skap2 (src family associated phosphoprotein 2): Skap2<Gt(VICTR20)21Lex>/Skap2<Gt(VICTR20)21Lex> PMID:16135797
- Ruvbl2 (RuvB-like AAA ATPase 2): Ruvbl2<M1Btlr>/Ruvbl2<+> PMID:22761313
- Cd36 (CD36 molecule): Cd36<tm1Mfe>/Cd36<tm1Mfe> PMID:18097024
- Igh (immunoglobulin heavy chain complex): Igh<tm4Cog>/Igh<+> PMID:15879114; Igh<tm1.1Hws>/Igh<tm1.1Hws> PMID:16272317; Igh<tm2.1Hws>/Igh<tm2.1Hws> PMID:16754718; 7 more
- Hdac6 (histone deacetylase 6): Hdac6<tm1.1Pmt>/Hdac6<tm1.1Pmt> PMID:18180281; Hdac6<tm1.1Pmt>/Y PMID:18180281
- Son (Son DNA binding protein): Son<em1.1Bcgen>/Son<+> PMID:38290089
- Jchain (immunoglobulin joining chain): Jchain<tm3Tl>/Jchain<tm3Tl> PMID:10395687; Jchain<tm3Tl>/Jchain<+> PMID:10395687; Jchain<tm1Tl>/Jchain<tm1Tl> PMID:11535625
- Arid3a (AT-rich interaction domain 3A): Arid3a<tm1Pwt>/Arid3a<tm1Pwt> PMID:21199920
- Cd207 (CD207 antigen): Cd207<tm1.1Cfg>/Cd207<tm1.1Cfg> PMID:23118208
- Nfkb1 (nuclear factor of kappa light polypeptide gene enhancer in B cells 1, p105): Nfkb1<tm1Bal>/Nfkb1<tm1Bal> PMID:8598461; Nfkb1<m2Btlr>/Nfkb1<m2Btlr>; Nfkb1<m2Btlr>/Nfkb1<+>
- Prkcb (protein kinase C, beta): Prkcb<tm1Tara>/Prkcb<tm1Tara> PMID:8670417; Prkcb<tm1Tara>/Prkcb<+> PMID:8670417; Prkcb<tilc>/Prkcb<tilc>; 10 more
- Traf5 (TNF receptor-associated factor 5): Traf5<tm1Hna>/Traf5<tm1Hna> PMID:10449775
- Jak3 (Janus kinase 3): Jak3<m8Btlr>/Jak3<m8Btlr>
- H2-Ab1 (histocompatibility 2, class II antigen A, beta 1): H2-Ab1<b-tm1Gru>/H2-Ab1<b-tm1Gru> PMID:9491996
- Vav2 (vav guanine nucleotide exchange factor 2): Vav2<tm1Tnr>/Vav2<tm1Tnr> PMID:11376342
- Dclre1c (DNA cross-link repair 1C): Dclre1c<m1Btlr>/Dclre1c<m1Btlr>
- Zfp574 (zinc finger protein 574): Zfp574<em1Btlr>/Zfp574<em1Btlr> PMID:39047044
- Cd6 (CD6 antigen): Cd6<tm1Linf>/Cd6<tm1Linf> PMID:27909060
- Ebf1 (early B cell factor 1): Ebf1<tm1Rug>/Ebf1<tm1Rug> PMID:7542362; Ebf1<m2Btlr>/Ebf1<m2Btlr>
- Rac2 (Rac family small GTPase 2): Rac2<m1Btlr>/Rac2<m1Btlr>; Rac2<m1Btlr>/Rac2<+>; Rac2<m3Btlr>/Rac2<m3Btlr>; 2 more
- Btk (Bruton agammaglobulinemia tyrosine kinase): Btk<tm1Gsv>/Y PMID:8890160; Btk<tm1Wk>/Btk<tm1Wk> PMID:7552994; Btk<xid>/? PMID:9371815
- Nfkb2 (nuclear factor of kappa light polypeptide gene enhancer in B cells 2, p49/p100): Nfkb2<Lym1>/Nfkb2<Lym1> PMID:18025196
- Nfkbid (nuclear factor of kappa light polypeptide gene enhancer in B cells inhibitor, delta): Nfkbid<m1Btlr>/Nfkbid<m1Btlr> PMID:22761313; Nfkbid<tm1a(EUCOMM)Wtsi>/Nfkbid<tm1a(EUCOMM)Wtsi> PMID:22761313
- Arhgef1 (Rho guanine nucleotide exchange factor 1): Arhgef1<tm1Kdf>/Arhgef1<tm1Kdf> PMID:11526402; Arhgef1<tm1.1Rmt>/Arhgef1<tm1.1Rmt> PMID:16286020
- Tnfsf13b (tumor necrosis factor (ligand) superfamily, member 13b): Tnfsf13b<tm1Cleg>/Tnfsf13b<tm1Cleg> PMID:11520463; Tnfsf13b<M1Btlr>/Tnfsf13b<M1Btlr>; Tnfsf13b<M1Btlr>/Tnfsf13b<+>
- Irf4 (interferon regulatory factor 4): Irf4<m1Btlr>/Irf4<m1Btlr>; Irf4<m1Btlr>/Irf4<m1Btlr> PMID:22761313; Irf4<M2Btlr>/Irf4<M2Btlr>; 1 more
- Bcl10 (B cell leukemia/lymphoma 10): Bcl10<tm1Mak>/Bcl10<tm1Mak> PMID:11163238
- Cd83 (CD83 antigen): Cd83<tm1Tft>/Cd83<tm1Tft> PMID:11955430
- Hrh1 (histamine receptor H1): Hrh1<tm1Wtn>/Hrh1<tm1Wtn> PMID:9989982
- Ikzf3 (IKAROS family zinc finger 3): Ikzf3<tm1Kge>/Ikzf3<tm1Kge> PMID:9806640
- Rag1 (recombination activating 1): Rag1<tm1Mom>/Rag1<tm1Mom> PMID:1547488; Rag1<tm1Mom>/Rag1<tm1Mom> PMID:10066708; Rag1<m2Btlr>/Rag1<m2Btlr> PMID:22761313
- Icosl (icos ligand): Icosl<tm1Cdon>/Icosl<tm1Cdon> PMID:14615582
- Il5ra (interleukin 5 receptor, alpha): Il5ra<tm1Ktk>/Il5ra<tm1Ktk> PMID:8630733; Il5ra<tm1Ktk>/Il5ra<tm1Ktk> PMID:15128785
- Il4 (interleukin 4): Il4<tm1Nnt>/Il4<tm1Nnt> PMID:8906833
- Sppl2a (signal peptide peptidase like 2A): Sppl2a<tm1Dgen>/Sppl2a<tm1Dgen> PMID:23267013; Sppl2a<chompB>/Sppl2a<chompB> PMID:23267013; Sppl2a<tm1Basc>/Sppl2a<tm1Basc> PMID:23267015; 2 more
- Cd28 (CD28 antigen): Cd28<tm1Pjl>/Cd28<tm1Pjl> PMID:12752681
- Pax5 (paired box 5): Pax5<m1Btlr>/Pax5<m1Btlr>; Pax5<m3Btlr>/Pax5<m3Btlr>
- Nipal3 (NIPA-like domain containing 3): Nipal3<tm1Pbfd>/Nipal3<tm1Pbfd> PMID:19738379
- Bcl6 (B cell leukemia/lymphoma 6): Bcl6<tm1Rdf>/Bcl6<tm1Rdf> PMID:9171827; Bcl6<tm2Rdf>/Bcl6<tm2Rdf> PMID:9171827
- Dock8 (dedicator of cytokinesis 8): Dock8<m1Anu>/Dock8<m1Anu>; Dock8<m2Anu>/Dock8<m2Anu>
- Bmi1 (Bmi1 proto-oncogene, polycomb ring finger): Bmi1<tm1Brn>/Bmi1<tm1Brn> PMID:7926765
- Cyld (CYLD lysine 63 deubiquitinase): Cyld<tm1.1Awai>/Cyld<tm1.1Awai> PMID:17923499
- Rfx5 (regulatory factor X, 5 (influences HLA class II expression)): Rfx5<tm1.1Ifo>/Rfx5<tm1.1Ifo> PMID:9491996
- Cd4 (CD4 antigen): Cd4<del>/Cd4<del> PMID:9521047
- Rel (Rel proto-oncogene, NFKB subunit): Rel<tm1Grd>/Rel<tm1Grd> PMID:7649478; Rel<M1Btlr>/Rel<M1Btlr>; Rel<M1Btlr>/Rel<+>; 1 more
- Cd22 (CD22 antigen): Cd22<tm1Eac>/Cd22<tm1Eac> PMID:8967951; Cd22<m1Btlr>/Cd22<m1Btlr> PMID:22761313
- Hr (Hr, lysine demethylase and nuclear receptor corepressor): Hr<USP>/Hr<USP> PMID:7640630
- Cd19 (CD19 antigen): Cd19<tm1(cre)Cgn>/Cd19<tm1(cre)Cgn> PMID:7543183; Cd19<tm1Tft>/Cd19<tm1Tft> PMID:7542548; Cd19<tm1Tft>/Cd19<tm1Tft> PMID:11509585; 1 more
- Prkd2 (protein kinase D2): Prkd2<tm1.1Daca>/Prkd2<tm1.1Daca> PMID:20819079
- Hoxc4 (homeobox C4): Hoxc4<tm2.1Mrc>/Hoxc4<tm2.1Mrc> PMID:19363484
- Siglecg (sialic acid binding Ig-like lectin G): Siglecg<M3Btlr>/Siglecg<M3Btlr>
- Il15 (interleukin 15): Il15<tm1Imx>/Il15<tm1Imx> PMID:15845528
- Elmo1 (engulfment and cell motility 1): Elmo1<M1Btlr>/Elmo1<M1Btlr>
- Fcmr (Fc fragment of IgM receptor): Fcmr<tm1Ohno>/Fcmr<tm1Ohno> PMID:22984178
- Polq (polymerase (DNA directed), theta): Polq<tm1Jow>/Polq<tm1Jow> PMID:16172387
- Plcg2 (phospholipase C, gamma 2): Plcg2<m1Btlr>/Plcg2<m1Btlr>; Plcg2<m1Btlr>/Plcg2<m1Btlr> PMID:22761313; Plcg2<M3Btlr>/Plcg2<M3Btlr>
- Tnfrsf13b (tumor necrosis factor receptor superfamily, member 13b): Tnfrsf13b<tm1Rjb>/Tnfrsf13b<tm1Rjb> PMID:11371359
- Pitx3 (paired-like homeodomain transcription factor 3): Pitx3<eyl>/Pitx3<eyl> PMID:20033184
- Ighm (immunoglobulin heavy constant mu): Ighm<tm1Che>/Ighm<tm1Che> PMID:9590224; Ighm<tm1Cgn>/Ighm<tm1Cgn> PMID:1545868; Ighm<tm3Bgmn>/Ighm<tm3Bgmn> PMID:11717190; 5 more
- Fnip1 (folliculin interacting protein 1): Fnip1<LPAB.1>/Fnip1<LPAB.1> PMID:22608497; Fnip1<m1Btlr>/Fnip1<m1Btlr> PMID:27303042
- Sfn (stratifin): Sfn<tm1Mak>/Sfn<tm1Mak> PMID:21205887
- Cd79a (CD79A antigen (immunoglobulin-associated alpha)): Cd79a<tm6Cgn>/Cd79a<tm6Cgn> PMID:16860757; Cd79a<m1Btlr>/Cd79a<m1Btlr>; Cd79a<m1Btlr>/Cd79a<m1Btlr> PMID:22761313; 1 more
- Dusp22 (dual specificity phosphatase 22): Dusp22<tm1Tht>/Dusp22<tm1Tht> PMID:24714587
- Tnfrsf13c (tumor necrosis factor receptor superfamily, member 13c): Tnfrsf13c<tm1Msc>/Tnfrsf13c<tm1Msc> PMID:15294946; Tnfrsf13c<tm1Mass>/Tnfrsf13c<tm1Mass> PMID:15294936
- Sh2d1a (SH2 domain containing 1A): Sh2d1a<tm1Cpt>/Sh2d1a<tm1Cpt> PMID:15774582; Sh2d1a<tm2.1Vei>/Sh2d1a<tm2.1Vei> PMID:18212118
- Pou2f2 (POU domain, class 2, transcription factor 2): Pou2f2<tm1Bal>/Pou2f2<tm1Bal> PMID:8096198; Pou2f2<tm1Bal>/Pou2f2<+> PMID:8096198
- Prkdc (protein kinase, DNA activated, catalytic polypeptide): Prkdc<tm1Get>/Prkdc<tm1Get> PMID:9768755; Prkdc<m1Btlr>/Prkdc<m1Btlr> PMID:22761313; Prkdc<m2Btlr>/Prkdc<m2Btlr>
- Blm (Bloom syndrome, RecQ like helicase): Blm<tm3Brd>/Blm<tm3Brd> PMID:11101838
- Dok1 (docking protein 1): Dok1<tm1Yyam>/Dok1<tm1Yyam> PMID:10640270
- Xrcc6 (X-ray repair cross complementing 6): Xrcc6<tm1Fwa>/Xrcc6<tm1Fwa> PMID:9390689
- Rorc (RAR-related orphan receptor gamma): Rorc<m2Btlr>/Rorc<m2Btlr>; Rorc<m3Btlr>/Rorc<m3Btlr>
- Stat6 (signal transducer and activator of transcription 6): Stat6<tm1Gru>/Stat6<tm1Gru> PMID:12441072
- Sash3 (SAM and SH3 domain containing 3): Sash3<tm1Hlz>/Sash3<tm1Hlz> PMID:16227612
- Mark2 (MAP/microtubule affinity regulating kinase 2): Mark2<tm1Hpw>/Mark2<tm1Hpw> PMID:11287624
